Organism: Homo sapiens
Source: ChEA3 tissue library, endocrine glands
Content: genes co-expressed with the factor in samples of this tissue

Co-expressed genes (300):
C20orf141, RP11-671M22.4, WNT7B, AC006026.9, KRTAP16-1, RP11-101E3.5, XPO6P1, MYH16, RP13-644M16.1, ELFN2, CNN2P1, PCOTH, RP5-903E17.2, RP11-815J4.7, BTBD16, MGAT5B, FOSL1, ANXA2P3, CNN2P2, PARP1P1, KRT85, TCF19, GBX2, S100A16, AC002310.13,
NKX2-5, CTB-60B18.17, RP11-318K12.1, IRAK1, LY6K, CGB8, RP11-79C23.1, HNRNPA3P1, SERPINA2, LOXL2, CTB-60B18.15, RP11-381E24.1, CKS1BP7, WNT10B, PKN3, CNIH2, CALB2, MYBL2, LAMB3, RP11-731C17.1, ZWINT, RP11-805F19.4, RP11-256K7.1, SPHK1, KRT81,
RP11-1166P10.1, PLEKHA3P1, AC005077.14, HNF1B, RP11-137J7.3, TFAP2A, SKA3, AC125634.1, ANP32D, NYX, ZIC2, RP11-367J7.4, PAX2, KRT32, HMGN2P8, TNFRSF11A, GALNT14, TOR4A, TRNP1, WWTR1, MCM4, RAVER1, TAS2R2, RP11-379K17.9, SHCBP1,
KRT87P, HNRNPLP1, OR1F2P, RP11-697E2.6, RP11-310A13.2, AC013444.1, LMNB2, KIFC1, AC096582.8, KRT18P40, MTFR2, CTD-2135J3.4, SCRIB, NUP188, RHBDL3, CDCA5, OR7E21P, B4GALNT1, RP11-63P12.2, SMTN, IPO7P1, CIMIP2C, HNRNPA1P25, CDKN2A, GINS1,
ARL4C, PLEKHA6, RGS20, SLC17A3, DHFR, KIF18B, RPL12P41, FOXM1, RP11-564D11.3, FEN1, KCNMA1, BCO1, TUBA1C, MSANTD3, HPCAL1, TMED10P1, COTL1, RP11-334A14.2, DUX4L51, PABPC1, UBASH3B, PCGF7P, MTRF1LP2, NECTIN1, ZNF488,
NIBAN1, CPNE7, PLEC, CBY2, S100A2, KHSRP, IPO9, CLCA3P, BOP1, SIRPAP1, NOLC1, FOXD4L1, JPT2, RP4-576H24.4, RP11-356M20.1, NCAPH, RRAS2, TACC3, ROPN1L, INCENP, TFDP1, TONSL, KIF11, ALX4, SLCO1B1,
ARSL, RP11-700P18.1, TTYH3, AK4P3, CATSPERQ, MMP17, OR7E39P, SHANK1, RP13-140E4.1, RAD54B, S1PR5, CAMP, SETP8, TERF1P1, CTNNA1P1, PHLDA2, EIF5A, RP5-935K16.2, IGSF23, APOBEC3B, RP11-49I11.3, RP11-505O17.1, GPR45, CDCA4, RP11-866E20.1,
SLC2A4RG, SLCO1B3, RRS1, ESPL1, HNRNPA1P44, MRPL42P3, CSH2, RAB42P1, TIMELESS, CSPG5, NKX3-2, PTDSS1, CEP55, MKI67, HNRNPA3P5, BZW1P1, IFIT1P1, SHC1P1, SP140, CH17-296N19.1, SMCO2, ABCA12, RECQL4, CTD-2008P7.6, FXYD5,
TM4SF18, SF3B4, ASAP1, TPT1P5, RP11-424C20.2, PGAM1P9, TERF1, FANCI, TUBB, ACTR3P3, VASP, RP11-621H8.2, LYPLA1P2, IL31RA, RP11-289I10.2, CDC45, RP11-478B9.3, PITX1, RP11-7F18.1, POP1, TOMM40, PAICS, TYMS, ANLN, STIP1P3,
RRM2, SLC7A5, PKM, UGT2B7, TEX19, NCEH1, TEDC2, MCM2, ECT2, CTC-235G5.2, RP11-290L7.3, ACTL8, GNRHR2P1, CDCA8, TM4SF19-DYNLT2B, FCF1P6, RP11-84C10.1, TTLL12, PUF60, SLC7A1, CHRAC1, HKDC1, CCT3, NCAPG, HJURP,
RP11-475I24.1, CHAF1A, RP13-685P2.7, SMC4, RIN1, SLC25A5P5, AC226119.4, LFNG, ARHGAP23, MELK, POLRMTP1, RPS6KA4, TPRKBP1, CBX2, RUMY3, SNRPGP2, WNT5B, RP11-5P18.10, PARP4P2, GPR19, ADISSP, HGH1, RAD51AP1, S100A3, MYPOP,
NACC1, C11orf16, FOXN3P1, DNM1, ADAM11, BNC1, TLL2, ATP5F1AP8, TRPV4, GGH, AC136352.2, RP11-989E6.13, OSCAR, C12orf75, LRRN4, KRT82, PHF19, UHRF1, TMEM74, USP32P3, TRIM55, SACK1D, ILDR2, SUMO1P4, RACGAP1

Transcription factor: FOXD4L3 (forkhead box D4 like 3)
